# glycerol-3-phosphate transmembrane transport

Organism: Mus musculus
Source: Gene Ontology annotations
Aspect: biological process
Evidence codes: ISA sequence alignment

The process in which glycerol-3-phosphate is transported across a membrane. Glycerol-3-phosphate is a phosphoric monoester of glycerol.

Genes annotated directly (1):
- Slc37a2 (solute carrier family 37 (glycerol-3-phosphate transporter), member 2): acts upstream of or within, ISA PMID:11112347

Identifier: GO:0015794
Parent terms: is a organophosphate ester transport; is a transmembrane transport; is a carbohydrate derivative transport
